Gene list: PMC4214394 F1
Species: Homo sapiens
Database: Enrichr library PFOCR Pathways 2023
Study: PMC4214394
Set type: genes read from a pathway figure of a published paper
Resource: https://pfocr.wikipathways.org/

Genes (9):
- BDNF (brain derived neurotrophic factor)
- EEF2 (eukaryotic translation elongation factor 2)
- EEF2K (eukaryotic elongation factor 2 kinase)
- MTOR (mechanistic target of rapamycin kinase)
- PDK1 (pyruvate dehydrogenase kinase 1)
- RHEB (Ras homolog, mTORC1 binding)
- RICTOR (RPTOR independent companion of MTOR complex 2)
- TSC1 (TSC complex subunit 1)
- TSC2 (TSC complex subunit 2)
